Transcription factor: Zfp961 (zinc finger protein 961)
Species: Mus musculus
Database: TransmiR v3, ChIP-seq

Level 1: binding at a predicted promoter (3):
- mmu-mir-101c
- mmu-mir-7687
- mmu-mir-9768

Level 2: binding at a promoter supported by high-throughput data (1):
mmu-mir-7056
